Organism: Mus musculus
Source: MSigDB 2026.2.Mm, Mammalian Phenotype Ontology

Members (22):
Vmn2r1 Dlx5 Vmn2r81 Vmn2r117 Fezf2 Gng8 Hesx1 Etv5 Six1 Otx2 Morc2a Kirrel3 Trp73 Vmn2r116 Trpc2 Sh3pxd2a Psph Disp1 Ift27 Nrp2 Tmem107 Gas1

Gene list: MP_ABNORMAL_VOMERONASAL_ORGAN_MORPHOLOGY
any structural anomaly of the tubular, crescent-sensory organ with a luminal epithelium that contains chemosensitive receptor cells with microvilli that are thought to detect pheromones and transmit signals to the remainder of the accessory olfactory system; the organ lies at the base the nasal cavity and is split into two, separated by the nasal septum
Exact source: MP:0002243
